delayed onset of protein phosphorylation during vegetative growth
Schizosaccharomyces pombe, PomBase single-locus phenotype annotations

A cellular process phenotype observed in the vegetative growth phase of the life cycle in which the phosphorylation of one or more specific proteins, or of specific protein sites, begins later than normal.

Identifier: FYPO:0002830
Synonyms: delayed onset of protein/peptide phosphorylation during vegetative growth; delayed protein phosphorylation during vegetative growth
Parent terms: is a abnormal protein phosphorylation during vegetative growth
Child terms with annotated genes: delayed onset of protein phosphorylation during mitosis (1); delayed onset of protein phosphorylation during mitotic G2 phase (1); delayed onset of protein phosphorylation during cellular response to oxidative stress (1); delayed onset of protein phosphorylation during mitotic G1/S transition (1)

Genes whose perturbation gives this phenotype (4):
- pib2 (zf-FYVE type zinc finger protein and glutamine sensor Pib2): pib2delta (deletion, Western blot assay) PMID:39010328
- tor1 (TORC2 serine/threonine protein kinase Tor1): tor1delta (deletion, Western blot assay) PMID:33137119; tor1-L2045D (amino_acid_mutation, Not assayed or wild type, Western blot assay) PMID:22645648
- nap1 (histone H2A-H2B chaperone Nap1): nap1delta (deletion, Western blot assay) PMID:18474252
- pom1 (DYRK family cell polarity protein kinase Pom1): pom1+ (wild_type, Overexpression, Western blot assay) PMID:19474792

Further genes annotated to more specific terms (4):
cig2 fin1 srb10 wis4
